Disease: ovarian germ cell cancer
Species: Xenopus tropicalis
Database: Alliance of Genome Resources disease annotations
Description: An ovarian cancer that originates in the germ (egg) cells of the ovary.
Identifier: DOID:2156
Synonyms: germ cell neoplasm of ovary; germ cell tumor of ovary
Parent terms: is a ovarian cancer; is a germ cell cancer
Evidence codes: IEA electronic annotation

Associated genes (1):
- sall4 (spalt-like transcription factor 4): marker via orthology, IEA based on SALL4 (Hsa)
